Organism: Homo sapiens
Source: Enrichr library ChEA 2022
Set type: target genes near binding peaks of a transcription factor in ChIP experiments
Resource: https://maayanlab.cloud/chea3/

Genes (794):
ABCA12, ABCD2, ABHD10, ABLIM1, ACACA, ACOT11, ACRV1, ACSM4, ACTA2, ADAMTS16, ADAMTS6, ADAR, ADCK1, ADCY10, ADD1, ADD3, ADGB, ADGRA3, ADGRB3, AFF1, AFM, AGBL3, AGBL5, AGR3, AHRR,
AKAP17A, AKR1D1, ALCAM, ALG14, ALG6, ALKBH8, ALS2, ANAPC16, ANKHD1, ANKRD17, ANTXR2, AOPEP, APPBP2, ARHGAP12, ARHGEF12, ARHGEF28, ARHGEF37, ARID5B, ARPC2, ARRDC3, ARRDC4, ASAP1, ASB5, ATAD1, ATF6,
ATF7IP, ATG12, ATG4C, ATP10D, ATP11B, ATP5F1B, ATR, B3GALT2, B3GNT4, B4GALNT1, BAAT, BAGE, BAIAP2, BAZ2B, BCAS2, BCAS3, BCAT2, BCHE, BCL2L13, BDKRB1, BDNF, BFSP2, BICC1, BIN1, BLID,
BMX, BRSK2, BRWD1, BSDC1, BTBD3, C1QTNF3, C2CD5, C6, CABLES1, CACNA2D3, CALB1, CAMK2D, CAPS2, CAPZA2, CARF, CASD1, CATSPERE, CBFA2T2, CBLB, CBX5, CCDC102B, CCDC122, CCDC142, CCDC190, CCDC68,
CCDC82, CCDC88C, CCDC91, CCNB3, CCT2, CD36, CDC7, CDCA7L, CDH10, CDH12, CDH19, CDK13, CDK15, CDKN2C, CDON, CDS1, CDYL, CELF1, CEP128, CEP170, CEP250, CEP290, CEP44, CFAP157, CFHR4,
CHD1, CHD2, CHD6, CHD7, CHD9, CHMP7, CHRNA3, CHRNA9, CIART, CLASP1, CLCN3, CLCN5, CLDN12, CLDN18, CLIP4, CLPB, CLTC, CLVS1, CMSS1, CNOT8, CNST, CNTLN, CNTN1, CNTN4, CNTNAP4,
CNTRL, COL10A1, COL11A1, COL14A1, CORIN, COX17, COX20, CP, CPLANE1, CRB1, CREB5, CREBBP, CRKL, CROT, CS, CSNK1G3, CSRNP3, CSTF2T, CTDSPL2, CTNNBL1, CUBN, CYB561, CYLC2, DAB2IP, DAOA,
DBH, DBR1, DCN, DCTD, DDAH1, DDC, DDR2, DDX6, DDX60L, DEFB106A, DEFB130A, DEFB131B, DENND1A, DENND5B, DIABLO, DIAPH1, DICER1, DIPK1A, DKK2, DLC1, DLEU7, DLG1, DMAC2L, DMD, DMXL2,
DNAJA2, DNAJB8, DNHD1, DNM3, DOCK10, DOCK4, DOT1L, DPYS, DRGX, DST, DTNB, DUSP6, DYRK4, EBF3, EBLN2, EDA, EDIL3, EFNA5, ELAVL2, ELAVL4, ELF2, ELK3, EML5, ENC1, ENKUR,
ENOX1, EPB41, EPB41L1, EPC1, EPYC, ERC1, ERCC6, ESRRB, ESRRG, ETS2, ETV1, EXOC4, EYA1, EYS, FABP7, FABP9, FAM162B, FAM171B, FASTKD1, FAT2, FAT3, FBXO16, FBXO28, FBXW4, FEM1C,
FGF1, FGF19, FGF7, FGL1, FILIP1L, FIP1L1, FKBP5, FLRT3, FNDC3B, FOXN3, FOXO1, FOXP1, FRA10AC1, FRAS1, FUNDC2, FYN, GABRA1, GADD45A, GAPVD1, GARNL3, GAS2L3, GAST, GLRX, GLS, GLT6D1,
GMNC, GNAS, GNG2, GPAM, GPM6B, GPR22, GRIA2, GRIK4, GRK3, GRK5, GRSF1, GRWD1, GSE1, GSTA4, GTF2IRD1, GULP1, H1-2, H2BC5, H3C12, H3C6, H4C2, HACE1, HAPLN1, HDAC2, HDAC9,
HDX, HEG1, HFE, HIGD1C, HIPK3, HMBOX1, HMGA1, HMGCR, HNMT, HNRNPR, HOXC6, HTR2B, HTR3B, HTR4, IBTK, ICA1, IFNA2, IFNAR1, IFT57, IGF2BP3, IGFBP6, IGFBPL1, IGSF6, IL20RB, IL22,
IL6ST, IMPG2, INO80C, INSM2, INTS13, INTS8, INTU, IQUB, IRF2BP2, JARID2, JMJD1C, KANSL1L, KCNH2, KCNIP4, KCNJ8, KCNK15, KCNT2, KCTD3, KCTD6, KDM4B, KHDRBS3, KIAA0319, KIAA0825, KIF1A, KIF21A,
KIF23, KIFC3, KLB, KLHL1, KLHL13, KLHL5, KLK10, KLRC1, KLRC3, KMT2C, KMT2E, KNL1, KRT20, KRT24, KRTAP2-3, L1CAM, LARP4, LARS1, LATS1, LDB2, LEO1, LFNG, LIG3, LIMA1, LIMCH1,
LIN28B, LIX1, LMO1, LMO3, LMO7, LNPEP, LOXHD1, LPCAT2, LPP, LRBA, LRIG1, LRRC36, LRRC4C, LRRC8B, LRRN3, LRSAM1, LSM11, LSMEM1, LURAP1L, MACC1, MACF1, MAGED1, MAGI3, MAN1A1, MAP2,
MAP2K4, MAP3K13, MAP3K7, MARCHF11, MARCHF6, MARCKS, MAT2A, MBD5, MBNL1, MBNL2, MBNL3, MCM3, MED13L, MEF2C, METRNL, MFN1, MFSD6, MKLN1, MLLT11, MMP7, MMRN1, MOBP, MPDZ, MRPS30, MTA3,
MTREX, MYB, MYCBP2, MYH10, MYLK4, MYNN, MYO3B, MYO9A, MYOG, MYT1L, MYZAP, NADK2, NAE1, NBEA, NBEAL1, NBN, NBPF12, NCAPG2, NCOA2, NCOA7, NCR3, NEDD4, NEMF, NET1, NID2,
NKX6-1, NOC2L, NOMO1, NPEPPS, NRCAM, NRG1, NRG3, NRP1, NRSN1, NRXN1, NRXN2, NSD1, NSF, NT5DC2, NTNG1, NTS, NUP93, NXF2, NYAP2, OCLN, ODAM, OLFM3, OPRM1, OR10G7, OR4K2,
OR6C3, OR6S1, OSR2, OSTC, OTOGL, OXCT1, OXR1, P2RY12, PACSIN3, PAMR1, PARD3, PARM1, PARPBP, PAXIP1, PBX3, PCBP2, PCDH20, PCDHAC2, PCDHGA4, PCGF1, PCLO, PCM1, PCMTD1, PCNX2, PDCD1LG2,
PDCD2, PDE11A, PDE3A, PDE4B, PDZRN3, PDZRN4, PFN3, PHC2, PHF20L1, PHIP, PHOX2A, PICALM, PIK3C2G, PIK3R1, PKIA, PLCH2, PLEKHA5, PLEKHA7, PLPPR4, PLS3, PNN, PNP, POGZ, POSTN, POU1F1,
POU2F1, PPARGC1A, PPM1A, PPM1L, PPP3CB, PRAME, PRKACB, PRKCH, PRL, PROSER1, PRR16, PRRT4, PRSS12, PRTG, PSME3IP1, PSMG2, PSMG4, PTBP2, PTCH1, PTK2, PTPRR, QTMAN, RAB3C, RABGAP1L, RABL3,
RALGAPB, RAP1B, RAPGEF2, RAPGEF3, RAPGEF4, RARA, RBFOX2, RBFOX3, RBL2, RBM12, RBM26, RBM33, RBMS3, REEP5, RERE, RERG, RFFL, RFPL1, RFPL2, RFPL4A, RFTN1, RFX3, RFX7, RGS1, RGS5,
RGS7BP, RHBDD1, RICTOR, RIMS1, RIMS2, RIMS3, RNF103, RNF14, RNF145, RNF19A, RNF32, ROBO2, RP1L1, RPRML, RPS29, RPUSD2, RS1, RSF1, RUFY3, RUNX1T1, SACM1L, SAMD11, SARS1, SCG2, SCG3,
SCHIP1, SCIN, SCLT1, SCML4, SCN1A, SCN2A, SDK2, SEC14L1, SEC22B, SEC24D, SEC63, SEL1L, SEMA3A, SEMA3D, SEMA5B, SENP7, SEPTIN6, SERPINE3, SESN3, SGIP1, SH3RF1, SHMT2, SHOX2, SIPA1L1, SIX2,
SLC10A4, SLC12A8, SLC17A2, SLC18A1, SLC1A7, SLC22A8, SLC24A5, SLC25A44, SLC26A7, SLC36A1, SLC37A3, SLC6A2, SLC7A2, SLC8A1, SLCO1B1, SLIT3, SMAD1, SMAD9, SMARCAD1, SMIM18, SNAI1, SNRNP35, SNX10, SNX3, SNX6,
SOCS6, SORBS2, SORL1, SORT1, SPATA9, SPATS1, SPATS2, SPICE1, SPRY2, SPTBN1, SRCIN1, SRGAP2, SRPK2, SSBP3, SSPN, SSUH2, ST6GALNAC5, ST7, STAC, STAMBPL1, STARD4, STEAP1, STEAP1B, STMP1, STOM,
STPG4, SUCNR1, SULF2, SULT2B1, SULT4A1, SVIL, SVOPL, SYT4, TANC2, TAOK3, TASOR, TBC1D2, TCF12, TCF4, TCIM, TCP11X2, TENM3, TFDP2, THAP1, THBS4, THEMIS, THOC5, THSD4, THSD7A, TLE3,
TLR7, TLX2, TM2D3, TM4SF4, TMCC1, TMED7, TMEM232, TMEM237, TMT1A, TMTC1, TMTC2, TMX4, TNFRSF19, TNKS, TNRC6B, TOM1L1, TOMM70, TOX, TPD52, TRAPPC3L, TRAPPC9, TRIM24, TRIM46, TRIO, TSHZ2,
TSPAN19, TSTD3P, TTK, TTLL6, TUBA1A, TUBA1C, TUBB8, TUBE1, TVP23B, TVP23C, TYRP1, UBA6, UBE2QL1, UBR2, UBTD2, UBTF, UFL1, UGT2A1, UNC5CL, UNC80, UPP2, USO1, USP10, USP3, USP45,
VANGL2, VEZT, VIP, VPS13C, VPS54, WASF1, WASL, WFIKKN2, WIF1, WNK1, WRN, XCL1, XCL2, XRCC5, ZBTB18, ZBTB7C, ZC3H12C, ZC3H13, ZEB1, ZEB2, ZFHX3, ZFHX4, ZFP30, ZFPM2, ZFX,
ZFYVE16, ZGRF1, ZMAT4, ZMPSTE24, ZMYM2, ZMYM5, ZMYND11, ZNF10, ZNF148, ZNF217, ZNF219, ZNF358, ZNF383, ZNF608, ZNF609, ZNF667, ZNF713, ZNF878, ZPLD1

Gene list: PHOX2B 30127528 ChIP-Seq BE2C Human Brain Neuroblastoma
Study: PMID:30127528
